vitamin D3 metabolic process
Homo sapiens, Gene Ontology annotations

The chemical reactions and pathways involving vitamin D3, (3S,5Z,7E)-9,10-secocholesta-5,7,10(19)-trien-3-ol.

Identifier: GO:0070640
Synonyms: calciol metabolic process; cholecalciferol metabolic process; vitamin D3 metabolism
Parent terms: is a vitamin D metabolic process; is a secondary alcohol metabolic process
Aspect: biological process
Evidence codes: IDA direct assay

Genes annotated directly (2):
- UGT1A3 (UDP glucuronosyltransferase family 1 member A3): involved in, IDA PMID:23756265
- UGT1A4 (UDP glucuronosyltransferase family 1 member A4): involved in, IDA PMID:18177842; IDA PMID:24641623
